Organism: Homo sapiens
Source: MSigDB 2026.2.Hs, GO molecular function

Members (14):
NQO2, NPR3, ACE, AMY2A, AMY2B, AMY1A, LCN1, CTSC, NLGN4X, TDG, AMY1B, WNK4, AMY1C, NUDT16

Set: GOMF_CHLORIDE_ION_BINDING
chloride ion binding
Exact source: GO:0031404
